Disease: syndromic X-linked intellectual disability Siderius type
Species: Mus musculus
Database: Alliance of Genome Resources disease annotations
Description: A syndromic X-linked intellectual disability characterized by mild to moderate intellectual disability, long face and a broad nasal tip with in some cases cleft lip/palate, preaxial polydactyly and cryptorchidism that has material basis in mutation in the PHF8 gene on chromosome Xp11.22.
Identifier: DOID:0060812
Synonyms: MRXSSD; PHF8-related condition; Siderius Hamel syndrome; Siderius X-linked mental retardation syndrome; syndromic X-linked intellectual developmental disorder, Siderius type; syndromic X-linked mental retardation, Siderius type
Parent terms: is a syndromic X-linked intellectual disability; is a X-linked recessive disease; is a syndrome
Evidence codes: IEA electronic annotation; TAS traceable author statement

Associated genes (1):
- Phf8 (PHD finger protein 8): implicated, TAS (Phf8<tm1.1Cdcn>) PMID:29317619 | implicated via orthology, IEA based on PHF8 (Hsa)
